GO Biological Process Annotations 2015
Organism: Homo sapiens
Source: Harmonizome

## septin cytoskeleton organization
A process that is carried out at the cellular level which results in the assembly, arrangement of constituent parts, or disassembly of cytoskeletal structures comprising septin complexes and their associated proteins. (Gene Ontology, GO_0032185)
Genes: ANLN, WDPCP

## cellular response to tumor cell
Any process that results in a change in state or activity of a cell (in terms of movement, secretion, enzyme production, gene expression, etc.) as a result of a stimulus from a tumor cell. (Gene Ontology, GO_0071228)
Genes: TXNIP

## axon transport of mitochondrion
The directed movement of mitochondria along microtubules in nerve cell axons. (Gene Ontology, GO_0019896)
Genes: HIF1A, MGARP, NEFL, OPA1, UCHL1

## regulation of sumo transferase activity
Any process that modulates the frequency, rate or extent of SUMO ligase activity. (Gene Ontology, GO_1903182)
Genes: UBE2I

## negative regulation of post-translational protein modification
Any process that stops, prevents or reduces the frequency, rate or extent of post-translational protein modification. (Gene Ontology, GO_1901874)
Genes: CRTAP, P3H1

## negative regulation of glutamate metabolic process
Any process that stops, prevents, or reduces the frequency, rate or extent of glutamate metabolic process. (Gene Ontology, GO_2000212)
Genes: ATCAY

## protein poly-adp-ribosylation
The transfer of multiple ADP-ribose residues from NAD to a protein amino acid, forming a poly(ADP-ribose) chain. (Gene Ontology, GO_0070212)
Genes: PARP1, PARP10, TNKS

## positive regulation of interferon-gamma secretion
Any process that activates or increases the frequency, rate or extent of interferon-gamma secretion. (Gene Ontology, GO_1902715)
Genes: ABL1, ABL2, CD2, CARMIL2

## collagen-activated signaling pathway
A series of molecular signals initiated by collagen binding to a cell surface receptor, and ending with regulation of a downstream cellular process, e.g. transcription. (Gene Ontology, GO_0038065)
Genes: DDR1, DDR2, ITGA11, ITGA2

## fad transmembrane transport
The process in which flavin-adenine dinucleotide (FAD) is transported from one side of a membrane to the other by means of some agent such as a transporter or pore. FAD forms the coenzyme of the prosthetic group of various flavoprotein oxidoreductase enzymes, in which it functions as an electron acceptor by being reversibly converted to its reduced form. (Gene Ontology, GO_0035350)
Genes: SLC25A17

## positive regulation of t cell costimulation
Any process that activates or increases the frequency, rate or extent of T cell costimulation. (Gene Ontology, GO_2000525)
Genes: CCR7, TNFSF4

## depyrimidination
The disruption of the bond between the sugar in the backbone and the C or T base, causing the base to be removed and leaving a depyrimidinated sugar. (Gene Ontology, GO_0045008)
Genes: MBD4, NTHL1, SMUG1, TDG, UNG

## response to tumor cell
Any process that results in a change in state or activity of a cell or an organism (in terms of movement, secretion, enzyme production, gene expression, etc.) as a result of a stimulus from a tumor cell. (Gene Ontology, GO_0002347)
Genes: CRTAM, HNMT, MICA, PLK5, PRF1, TXNIP

## mitochondrial mrna polyadenylation
The enzymatic addition of a sequence of 40-60 adenylyl residues at the 3' end of a eukaryotic mitochondrial mRNA primary transcript. Mitochondria contain both stabilizing and destabilizing poly(A) tails. (Gene Ontology, GO_0097222)
Genes: PNPT1

## negative regulation of wnt protein secretion
Any process that stops, prevents, or reduces the frequency, rate or extent of the controlled release of a Wnt protein from a cell. (Gene Ontology, GO_0061358)
Genes: OPRM1

## negative regulation of phosphatidylcholine biosynthetic process
Any process that stops, prevents or reduces the frequency, rate or extent of phosphatidylcholine biosynthetic process. (Gene Ontology, GO_2001246)
Genes: LPCAT1

## regulation of sequestering of zinc ion
Any process that modulates the rate, frequency, or extent of sequestering of zinc ion. Sequestering of zinc ion is the process of binding or confining zinc ions such that they are separated from other components of a biological system. (Gene Ontology, GO_0061088)
Genes: AP3D1, SLC30A2, SLC30A3, SLC30A4, SLC30A8

## mitochondrial dna repair
The process of restoring mitochondrial DNA after damage. (Gene Ontology, GO_0043504)
Genes: DNA2, LIG3, MGME1, TP53

## eosinophil activation involved in immune response
The change in morphology and behavior of a eosinophil resulting from exposure to a cytokine, chemokine, cellular ligand, or soluble factor, leading to the initiation or perpetuation of an immune response. (Gene Ontology, GO_0002278)
Genes: CCL3, VAMP2, VAMP7, VAMP8

## negative regulation of glucokinase activity
Any process that stops, prevents, or reduces the frequency, rate or extent of glucokinase activity, the catalysis of the transfer of a phosphate group, usually from ATP, to a glucose molecule. (Gene Ontology, GO_0033132)
Genes: COX11, FOXA2, GCKR, MIDN, PRKN, RANBP2

## regulation of elastin biosynthetic process
Any process that modulates the frequency, rate or extent of the chemical reactions and pathways resulting in the formation of elastin. (Gene Ontology, GO_0051543)
Genes: HBEGF

## positive regulation of endothelial cell development
Any process that activates or increases the frequency, rate or extent of endothelial cell development. (Gene Ontology, GO_1901552)
Genes: S1PR2

## myeloid dendritic cell chemotaxis
The movement of a myeloid dendritic cell in response to an external stimulus. (Gene Ontology, GO_0002408)
Genes: ARHGEF5, CCL19, CCR7

## positive regulation of synaptic vesicle uncoating
Any process that activates or increases the frequency, rate or extent of synaptic vesicle uncoating. (Gene Ontology, GO_1903390)
Genes: SYNJ1

## viral rna genome packaging
The packaging of viral RNA (single-stranded or double-stranded) into a nucleocapsid. (Gene Ontology, GO_0019074)
Genes: DDX6, PC

## glycerol ether biosynthetic process
The chemical reactions and pathways resulting in the formation of glycerol ethers, any anhydride formed between two organic hydroxy compounds, one of which is glycerol. (Gene Ontology, GO_0046504)
Genes: AGPS, FAR1, FAR2, GNPAT, PEX7

## tropane alkaloid metabolic process
The chemical reactions and pathways involving tropane alkaloids, compounds containing the 8-methyl-8-azabicyclo(3.2.1)octane ring system. (Gene Ontology, GO_0046448)
Genes: BCHE

## tetrahydrobiopterin metabolic process
The chemical reactions and pathways involving tetrahydrobiopterin, the reduced form of biopterin (2-amino-4-hydroxy-6-(1,2-dihydroxypropyl)-pteridine). It functions as a hydroxylation coenzyme, e.g. in the conversion of phenylalanine to tyrosine. (Gene Ontology, GO_0046146)
Genes: GCH1, PCBD1, PCBD2, PTS, QDPR, SPR

## cellular chloride ion homeostasis
Any process involved in the maintenance of an internal steady state of chloride ions at the level of a cell. (Gene Ontology, GO_0030644)
Genes: ABCC2, CACNA1A, CKB, FASLG, TBXAS1

## histone h2a k63-linked deubiquitination
A protein deubiquitination process in which a K63-linked ubiquitin chain, i.e. a polymer of ubiquitin formed by linkages between lysine residues at position 63 of the ubiquitin monomers, is removed from a lysine residue in histone H2A or the variant H2AX. (Gene Ontology, GO_0070537)
Genes: BRCC3, UIMC1, USP16

